Organism: Homo sapiens
Source: MSigDB 2026.2.Hs, GO biological process

Members (85):
SIPA1L1 NLGN1 DBN1 EPHB2 DLG5 ZDHHC15 SRCIN1 LZTS3 LLPH FOXO6 PPFIA2 SMAD3 DISC1 SRGAP2 FMR1 RELN BAIAP2 PTEN ARHGAP33 ZNF365 DOCK10 EEF2K PDLIM5 DTNBP1 SLC12A5
DIP2A IL1RAPL1 CUX2 CTNND2 EPHB1 CDC42 APOE NGEF PTPRS PTPRD CAPRIN2 MAPRE3 C21orf91 EFNA1 CAMK2A ITSN1 IL2 ARHGAP32 SLC30A1 CFL1 WNT7A SRGAP2C PAFAH1B1 CAMK1 SHANK3
STAU2 LRRK2 SHANK1 PAK3 ABI3 ABI2 NEURL1 EPHA4 GRM5 ZMYND8 ARF6 CPEB3 GRIN3A DHX36 IQSEC1 ARMCX5-GPRASP2 DLG4 PSEN1 MEF2C ARC TANC2 EPHB3 CDK5 DVL1 ARHGAP44
CDK5R1 WASL GPRASP3 KIF1A LRP8 NLGN2 CAPRIN1 LPAR1 ARF4 CAMK2B

Gene list: GOBP_DENDRITIC_SPINE_DEVELOPMENT
dendritic spine development
Exact source: GO:0060996
